Organism: Macaca mulatta
Source: Gene Ontology annotations
Aspect: biological process
Evidence codes: IEA electronic annotation

Genes annotated directly (3):
- PTF1A (pancreas associated transcription factor 1a): involved in, IEA
- NEUROD1 (neuronal differentiation 1): involved in, IEA
- FOXN4 (forkhead box N4): involved in, IEA

GO term: amacrine cell differentiation
The process in which a relatively unspecialized cell acquires specialized features of an amacrine cell, an interneuron generated in the inner nuclear layer (INL) of the vertebrate retina. Amacrine cells integrate, modulate, and interpose a temporal domain in the visual message presented to the retinal ganglion cells, with which they synapse in the inner plexiform layer. Amacrine cells lack large axons.
Identifier: GO:0035881
Synonyms: amacrine neuron differentiation
Parent terms: is a central nervous system neuron differentiation; part of neural retina development
